Organism: Homo sapiens
Source: DISEASES (Jensen lab), knowledge channel; confidence from 1 to 5

Genes annotated directly (2):
- SAA1 (serum amyloid A1): confidence 4, AmyCo
- SAA2 (serum amyloid A2): confidence 4, AmyCo

Genes annotated directly: confidence 5, MedlinePlus | confidence 4, UniProtKB-KW (23):
ANKS6, AQP2, AVP, AVPR2, BSND, CEP164, CEP83, CLCNKA, CLCNKB, GLIS2, INVS, KCNJ1, NEK8, NPHP1, NPHP3, NPHP4, SLC12A1, SLC3A1, SLC7A9, TMEM67, TTC21B, WDR19, ZNF423

Genes annotated directly: confidence 5, MedlinePlus (77):
- AMER1 (APC membrane recruitment protein 1)
- ARID1A (AT-rich interaction domain 1A)
- ATM (ATM serine/threonine kinase)
- BMP4 (bone morphogenetic protein 4)
- CASR (calcium sensing receptor)
- CCNE1 (cyclin E1)
- CDKN1A (cyclin dependent kinase inhibitor 1A)
- CDKN2A (cyclin dependent kinase inhibitor 2A)
- CLCN5 (Cl-/H+ antiporter 5)
- CLDN14 (claudin 14)
- CREBBP (CREB binding lysine acetyltransferase)
- CTNNB1 (catenin beta 1)
- CYP27B1 (cytochrome P450 family 27 subfamily B member 1)
- DGCR8 (DGCR8 microprocessor complex subunit)
- DROSHA (drosha ribonuclease III)
- DSTYK (dual serine/threonine and tyrosine protein kinase)
- ELF3 (E74 like ETS transcription factor 3)
- EP300 (EP300 lysine acetyltransferase)
- ERBB2 (erb-b2 receptor tyrosine kinase 2)
- EYA1 (EYA transcriptional coactivator and phosphatase 1)
- FAT1 (FAT atypical cadherin 1)
- FGF23 (fibroblast growth factor 23)
- FGFR3 (fibroblast growth factor receptor 3)
- FRAS1 (Fraser extracellular matrix complex subunit 1)
- FREM1 (FRAS1 related extracellular matrix 1)
- FREM2 (FRAS1 related extracellular matrix 2)
- GREB1L (GREB1 like retinoic acid receptor coactivator)
- GRIP1 (glutamate receptor interacting protein 1)
- H19 (H19 imprinted maternally expressed transcript)
- HLA-DPB1 (major histocompatibility complex, class II, DP beta 1)
- HNF1B (HNF1 homeobox B)
- HRAS (HRas proto-oncogene, GTPase)
- IGF2 (insulin like growth factor 2)
- IL1RN (interleukin 1 receptor antagonist)
- KDM6A (lysine demethylase 6A)
- KL (klotho)
- KMT2A (lysine methyltransferase 2A)
- KMT2B (lysine methyltransferase 2B)
- KMT2C (lysine methyltransferase 2C)
- KMT2D (lysine methyltransferase 2D)
- LAMB2 (laminin subunit beta 2)
- MDM2 (MDM2 proto-oncogene)
- NPHS1 (NPHS1 adhesion molecule, nephrin)
- NPHS2 (NPHS2 stomatin family member, podocin)
- OCRL (OCRL inositol polyphosphate-5-phosphatase)
- ORAI1 (ORAI calcium release-activated calcium modulator 1)
- PAX2 (paired box 2)
- PIGA (phosphatidylinositol glycan anchor biosynthesis class A)
- PIGT (phosphatidylinositol glycan anchor biosynthesis class T)
- PIK3CA (phosphatidylinositol-4,5-bisphosphate 3-kinase catalytic subunit alpha)
- PKD1 (polycystin 1, transient receptor potential channel interacting)
- PKD2 (polycystin 2, transient receptor potential cation channel)
- PKHD1 (PKHD1 ciliary IPT domain containing fibrocystin/polyductin)
- PLCE1 (phospholipase C epsilon 1)
- POU6F2 (POU class 6 homeobox 2)
- PTEN (phosphatase and tensin homolog)
- RAC1 (Rac family small GTPase 1)
- RAF1 (Raf-1 proto-oncogene, serine/threonine kinase)
- RB1 (RB transcriptional corepressor 1)
- REST (RE1 silencing transcription factor)
- RHOB (ras homolog family member B)
- SALL1 (spalt like transcription factor 1)
- SCNN1B (sodium channel epithelial 1 subunit beta)
- SCNN1G (sodium channel epithelial 1 subunit gamma)
- SIX1 (SIX homeobox 1)
- SIX2 (SIX homeobox 2)
- SIX5 (SIX homeobox 5)
- SLC12A3 (solute carrier family 12 member 3)
- SLC26A1 (solute carrier family 26 member 1)
- SOX17 (SRY-box transcription factor 17)
- SPP1 (secreted phosphoprotein 1)
- SPTAN1 (spectrin alpha, non-erythrocytic 1)
- STAG2 (STAG2 cohesin complex component)
- TBX18 (T-box transcription factor 18)
- TP53 (tumor protein p53)
- WNT4 (Wnt family member 4)
- WT1 (WT1 transcription factor)

Genes annotated directly: confidence 4, UniProtKB-KW (22):
CFB, MAGED2, IFT54, SDCCAG8, IQCB1, CD46, CFHR1, CFI, UMOD, XPNPEP3, MAPKBP1, C3, THBD, DCDC2, WFS1, CFH, SLC41A1, DGKE, CFHR5, CFHR3, CEP290, C1GALT1C1

Term: ICD10:N3
